# NONHSAG012509

Organism: Homo sapiens
Source: miEAA, NPInter mature

microRNAs (6):
- hsa-miR-367-3p
- hsa-miR-1251-5p
- hsa-miR-92a-1-5p
- hsa-miR-25-3p
- hsa-miR-92b-3p
- hsa-miR-363-5p
